Organism: Homo sapiens
Source: Probes & Drugs

Targets (18):
- RELA (RELA proto-oncogene, NF-kB subunit): biochemical pActivity 5.99
- RORC (RAR related orphan receptor C): biochemical pActivity 4.75
- HPGD (15-hydroxyprostaglandin dehydrogenase): biochemical pActivity 4.8
- TSHR (thyroid stimulating hormone receptor): biochemical pActivity 4.5
- SMN1 (survival of motor neuron 1, telomeric): biochemical pActivity 4.45
- MMP13 (matrix metallopeptidase 13): biochemical pActivity 4.88
- MAPT (microtubule associated protein tau): biochemical pActivity 4.85
- NFKB1 (nuclear factor kappa B subunit 1): biochemical pActivity 5.99
- RAB9A (RAB9A, member RAS oncogene family): biochemical pActivity 5.25
- NPC1 (NPC intracellular cholesterol transporter 1): biochemical pActivity 5.65
- NFKB2 (nuclear factor kappa B subunit 2): biochemical pActivity 5.99
- KMT2A (lysine methyltransferase 2A): biochemical pActivity 4.8
- USP2 (ubiquitin specific peptidase 2): biochemical pActivity 4.6
- MAPK1 (mitogen-activated protein kinase 1): biochemical pActivity 4.65
- HSD17B10 (hydroxysteroid 17-beta dehydrogenase 10): biochemical pActivity 5.9
- TP53 (tumor protein p53): biochemical pActivity 4.9
- MEN1 (menin 1): biochemical pActivity 4.8
- LMNA (lamin A/C): biochemical pActivity 7.0

Compound: PD181875
